Organism: Rattus norvegicus
Source: Gene Ontology annotations
Aspect: molecular function
Evidence codes: IBA biological aspect of ancestor; IDA direct assay; IEA electronic annotation; IPI physical interaction; ISO sequence orthology; NAS non-traceable author statement; TAS traceable author statement

Genes annotated directly (17):
- Ffar4: enables, IBA; IEA; ISO
- Or1n1: enables, NAS PMID:7685030
- Tas1r1: enables, IPI with Tas1r3 PMID:11917125; IEA; ISO
- Tas1r2: contributes to, IEA; ISO | enables, IPI with Tas1r3 PMID:11917125; IEA; ISO
- Tas1r3: contributes to, IEA; ISO | enables, IDA PMID:11917125; IPI with Tas1r2, Tas1r1 PMID:11917125; IEA; ISO
- Tas2r105: enables, TAS PMID:10761934; IEA
- Tas2r107: enables, TAS PMID:10761934; IEA
- Tas2r110: enables, TAS PMID:10761934; IEA
- Tas2r114: enables, TAS PMID:10761934; IEA
- Tas2r116: enables, IEA; ISO
- Tas2r118: enables, TAS PMID:10761934
- Tas2r119: enables, TAS PMID:10761934
- Tas2r121: enables, TAS PMID:10761934; IEA
- Tas2r123: enables, TAS PMID:10761934; IEA
- Tas2r126: enables, TAS PMID:10761934
- Tas2r13: enables, TAS PMID:10761934; IEA
- Tas2r130: enables, TAS PMID:10761934; IEA

Genes annotated directly: enables, IEA (13):
Tas2r104, Tas2r120, Tas2r140, Tas2r137, Tas2r102, LOC147995099, Tas2r124, Tas2r117, Tas2r129, Tas2r125, Tas2r109, Tas2r113, Tas2r103

Further genes annotated to more specific terms (11):
Pkd1l3, Pkd2l1, Tas2r106, Tas2r108, Tas2r134, Tas2r136, Tas2r138, Tas2r139, Tas2r143, Tas2r144, Tas2r7l

GO term: taste receptor activity
Combining with soluble compounds to initiate a change in cell activity. These receptors are responsible for the sense of taste.
Identifier: GO:0008527
Synonyms: gustatory receptor
Parent terms: is a transmembrane signaling receptor activity
Child terms with annotated genes: bitter taste receptor activity (33); sour taste receptor activity (2); sweet taste receptor activity (2)
